Organism: Homo sapiens
Source: Enrichr library Rare Diseases AutoRIF ARCHS4 Predictions
Set type: genes associated with a disease
Resource: https://amp.pharm.mssm.edu/geneshot/

Genes (200):
IRF6, KRT5, LAMP1, SNX33, CREG1, COL17A1, EVPL, MAPK13, TMBIM1, SLURP1, WFDC5, XKRX, SULT2B1, SACK1G, FLG2, SACK1B, METRNL, DUOXA1, KRTDAP, TOM1, IL20RB, RAB25, ASPRV1, LYPD3, CLTB,
POF1B, LCE2C, SLC10A6, GJB6, ALOX12B, NDRG1, MGAT1, PKP3, MINK1, TRIM25, DEFB4A, DSG1, FOSL2, KRT6A, KPRP, SERPINB12, ALDH3B2, IVL, CERS3, ZC3H12A, PLA2G4E, SPRR2A, DEFB4B, CSTA, IL37,
SPRR2G, LORICRIN, ANXA8L1, LCE1F, LGALS7, KLK5, GJB3, LY6D, FOXN1, KLK13, LCE2D, GJB4, SPINK5, PKP1, MICALL1, GJB5, TGM1, KRT1, LCE3E, PSAPL1, TMEM86A, TNIP1, KRT14, EPS8L1, SBSN,
AHNAK2, SPSB1, KRT17, DMKN, CWH43, KRT77, CALML5, SFN, CEBPB, SERPINB13, ALS2CL, KLF5, TP63, KRT79, DSC1, PI3, SBNO2, PLA2G4F, TMEM63B, S100A7A, DSC3, CLDN1, KRT2, GRHL3, AADACL2,
A2ML1, KRT10, TACSTD2, RNASE7, NECTIN1, LCE1B, ZNF750, SPRR2D, SCEL, LGALS7B, CAPNS2, NIPAL4, SERPINB7, CRYBG2, CASP14, ABCA12, HAL, KRT6B, SERPINB4, DSP, FLG, PERP, PPL, CLCA2, IL36RN,
PGLYRP3, KLK7, LCE1A, LCE1C, CNFN, LCE2A, CRCT1, KPLCE, TMEM127, PPARD, SACK1C, CTC-518B2.8, WFDC12, CYP4F22, CST6, PNLIPRP3, S100A11, LCE1E, RNF39, DSC2, CDSN, BCL3, SDC1, NCCRP1, DSG3,
CRYBG1, SPRR2B, CALML3, CNOT12, CARD18, IL36G, JUP, LAD1, SERPINB5, ALOXE3, SDR9C7, GPR87, RP1-20N18.10, SERPINA12, PFKFB3, PLA2G2F, TGM3, GRN, TRIM29, KCNK7, LCE6A, ITPKC, SPRR2F, ZDHHC5, TICAM1,
LCE3D, LRP10, IFFO2, HR, NIBAN2, KRT6C, RXRA, GJB2, SPRR2E, LCE2B, AQP3, AWAT2, MAP3K6, RARG, S100A14, TMPRSS13, BPIFC, ADGRF4, SPRR1B, SPRR1A, S100A7, PGLYRP4, LY6G6C, KCTD11, KRT16

Gene list: Ichthyosis lamellar 1
